Organism: Homo sapiens
Source: Orphanet rare diseases and associated genes

Associated genes (1):
- KYNU (kynureninase): disease-causing germline mutation(s) (loss of function), PMID:17334708

Disease: Hydroxykynureninuria
A rare, genetic disorder of tryptophan metabolism characterized by massive urinary excretion of xanthurenic acid (XA), 3-hydroxykynurenine and kynurenine and increased XA concentration in plasma. The clinical phenotype is highly variable, ranging from asymptomatic or mild cases presentating with jaundice and vomiting, with subsequent normal development and growth, to more severe cases with manifestions which include intellectual disability, cerebellar ataxia, pellagra, progressive encephalopathy with muscular hypotonia, global developmental delay, stereotyped gestures and/or congenital deafness.
Identifier: ORPHA:79155
Parent terms: is a Disorder of tryptophan metabolism; is a Neurometabolic disease
